# TFIIH-class transcription factor complex binding (GO:0001097)

Organism: Homo sapiens
Source: miEAA, GO Annotations indirect mature

microRNAs (154):
hsa-miR-5100, hsa-miR-4777-5p, hsa-miR-19b-1-5p, hsa-miR-6086, hsa-miR-4277, hsa-miR-520c-5p, hsa-miR-3613-3p, hsa-miR-410-3p, hsa-miR-4296, hsa-miR-548av-3p, hsa-miR-4516, hsa-miR-6759-5p, hsa-miR-526a-5p, hsa-miR-16-1-3p, hsa-miR-4761-3p, hsa-miR-186-5p, hsa-miR-6838-3p, hsa-miR-517c-3p, hsa-miR-5007-3p, hsa-miR-501-5p, hsa-miR-493-3p, hsa-miR-4531, hsa-miR-4769-5p, hsa-miR-6508-5p, hsa-miR-3611,
hsa-miR-578, hsa-miR-3942-3p, hsa-miR-30c-5p, hsa-miR-523-5p, hsa-let-7c-3p, hsa-miR-198, hsa-miR-545-5p, hsa-miR-597-3p, hsa-miR-6507-3p, hsa-miR-19b-3p, hsa-miR-19a-5p, hsa-miR-4325, hsa-miR-8077, hsa-miR-101-3p, hsa-miR-655-5p, hsa-miR-888-3p, hsa-miR-5010-3p, hsa-miR-6731-5p, hsa-miR-766-3p, hsa-miR-620, hsa-miR-517a-3p, hsa-miR-3668, hsa-miR-5689, hsa-miR-30a-3p, hsa-miR-3163,
hsa-miR-577, hsa-miR-7159-3p, hsa-miR-3133, hsa-miR-6788-5p, hsa-miR-5703, hsa-miR-4536-3p, hsa-miR-7703, hsa-miR-548aq-3p, hsa-miR-548c-3p, hsa-miR-518e-5p, hsa-miR-5094, hsa-miR-329-5p, hsa-miR-26a-5p, hsa-miR-518d-5p, hsa-miR-2117, hsa-miR-30e-5p, hsa-miR-6730-3p, hsa-miR-548aj-3p, hsa-miR-149-5p, hsa-miR-6796-5p, hsa-miR-2113, hsa-miR-6770-5p, hsa-miR-548x-3p, hsa-miR-144-3p, hsa-miR-519c-5p,
hsa-miR-27b-3p, hsa-miR-30b-5p, hsa-miR-4789-5p, hsa-miR-2052, hsa-miR-1-3p, hsa-miR-8085, hsa-miR-3662, hsa-miR-5692a, hsa-miR-1233-5p, hsa-miR-4265, hsa-miR-30a-5p, hsa-miR-4728-3p, hsa-miR-30e-3p, hsa-miR-4322, hsa-miR-539-5p, hsa-let-7f-2-3p, hsa-miR-4654, hsa-miR-548g-3p, hsa-miR-1185-2-3p, hsa-miR-6809-3p, hsa-miR-98-3p, hsa-miR-584-3p, hsa-let-7b-3p, hsa-miR-519a-5p, hsa-miR-942-3p,
hsa-miR-4724-5p, hsa-miR-7850-5p, hsa-miR-6732-3p, hsa-miR-7162-3p, hsa-miR-17-5p, hsa-miR-4663, hsa-miR-377-5p, hsa-miR-6835-3p, hsa-let-7a-3p, hsa-miR-517b-3p, hsa-miR-6878-5p, hsa-let-7f-1-3p, hsa-miR-34a-3p, hsa-miR-6505-3p, hsa-miR-100-3p, hsa-miR-5011-5p, hsa-miR-4694-3p, hsa-miR-3924, hsa-miR-3945, hsa-miR-1185-1-3p, hsa-miR-5683, hsa-miR-8081, hsa-miR-30c-1-3p, hsa-miR-642a-3p, hsa-miR-3154,
hsa-miR-374b-5p, hsa-miR-30d-5p, hsa-miR-190a-3p, hsa-miR-7160-5p, hsa-miR-522-5p, hsa-miR-30c-2-3p, hsa-miR-19b-2-5p, hsa-miR-4753-3p, hsa-miR-7-5p, hsa-miR-3678-3p, hsa-miR-642b-3p, hsa-miR-557, hsa-miR-519b-5p, hsa-miR-2467-3p, hsa-miR-4648, hsa-miR-320e, hsa-miR-507, hsa-miR-30d-3p, hsa-miR-518f-5p, hsa-miR-4434, hsa-miR-19a-3p, hsa-miR-6778-5p, hsa-miR-1245b-3p, hsa-miR-1270, hsa-miR-548ae-3p,
hsa-miR-6500-3p, hsa-miR-8067, hsa-miR-551b-5p, hsa-miR-615-3p
